Organism: Homo sapiens
Source: ChEA3 tissue library, fibroblast
Content: genes co-expressed with the factor in samples of this tissue

Co-expressed genes (300):
PRELID1P2, CDY19P, RP11-515C16.1, RP11-572H4.1, LCE3E, LORICRIN, NUP210P1, H4C12, DEFB4A, RBMY2EP, PPY2P, LCE1C, RP11-358N4.3, OR13C9, TRBV12-2, REG3G, OR6C7P, AC018865.5, FMO8P, REXO1L9P, TSPY6P, TRBV5-5, OR7E1P, PRNT, FAM90A23,
RP11-153F5.3, KIR2DS4, BNIP3P34, RP11-793H4.1, OR7E41P, KRTAP10-6, RP11-554L12.3, IGKV1OR22-5, ADAD1P2, RP11-812E19.9, USP17L13, ABC12-47964100C23.1, TRAV40, WDR95P, GAPDHP53, CLEC10A, IGLV11-55, OR4C7P, OR14A16, AP000438.4, IGLC5, OR5F2P, OR4E2, POM121L12, CUBNP3,
PRAMEF18, RP11-184C23.1, YWHAQP9, OR51A7, RP11-98L5.5, OR1S1, AGPAT5P1, BARHL1, VN1R33P, GJE1, LCE3D, XXBAC-BPG299F13.16, APOC2, RP11-1396O13.13, RP11-433C9.3, OR4D8P, CHCHD2P4, LGALS16, RP11-14N4.1, NMNAT1P5, CYP2A7P1, OR6C72P, LCE2B, AC018717.2, CLCN1,
CCL17, LRRTM1, RFC5P1, RP11-1217F2.9, SLC25A1P3, OR7E4P, OR51V1, RP11-642D6.1, RBM22P6, KRTAP5-5, RNASE11, RP11-1267H10.3, KIR2DL2, RP11-322A17.3, CACNG5, AC011515.2, AC010141.4, SYCN, LCE1A, CTD-3187F8.7, CIMIP4, RP11-1396O13.22, PABPC1P12, AC006335.2, ACTR3BP5,
KRTAP10-2, RP11-497H16.5, OR51H1, ZACNP1, AC004911.2, CDY3P, DUX4L17, MTCO2P25, FAM170A, AC073464.4, SSTR5, OTOL1, TRIM40, H2BC20P, BTBD17, OR4H6P, RP11-49G2.4, RP11-219H23.2, C1QTNF8, HMGB1P25, SIGLEC31P, RP11-429P7.1, AZU1, OR51F2, NTSR2,
AC002314.4, SERPINA2, OR6C73P, VPREB1, OR10H2, OR2AH1P, FAM181A, RP11-232D9.2, H2BC2P, ADAM20P3, ZGLP1, BNIP3P19, RP11-75L1.6, AC000362.1, FTLP18, RP11-496I2.7, MSLNL, OR5H7P, KRT71, RP11-294C11.10, HLFP1, UGT2B27P, RP11-56P9.4, VENTX, OR2L8,
IGHV6-1, F11, KY, TM4SF5, HMGB1P32, RBMY1HP, CASR, UGT2A2, NPIPB6, RIMBP3, RP11-231I13.2, RP13-146A14.1, OR52L2P, ZNF33CP, GPR31, CRCT1, KRT19P4, MTCO3P45, SAPCD2P1, TRIM64FP, AC083822.2, OR51E2, RP13-644M16.1, BAGE2, CDX4,
MAPK6P2, OR10J8P, LGR6, CD6, ODAD1, CUZD1, RP6-60B16.1, RP4-738P15.4, USP17L6P, GPR4, GPR137C, MARCKSL1P2, ARGFXP1, FBXO47, GREB1, TCF7L1, TBC1D3P2, PRR20A, PRR20B, PRR20D, PRR20E, ARGFX, ZNF781, U91328.2, OR7E96P,
ZNF90P3, DHH, H4C1, CYP3A51P, BHLHA9, AC243734.1, SLED1, OR8G2P, FAM90A13, AC010740.1, KRTAP13-4, SPRR2F, RP11-510P12.1, CHGA, TMEM120B, GTF3C5, HTR4, KLHL2, ATP5PD, TUBD1, SEPTIN14P4, LRRC72, CTD-2533K21.3, KATNBL1P4, AMT,
TOR3A, CENPVL3, RP11-265D19.7, NCKAP1L, NOX5, KIAA0586, OR1L6, EHMT1, PCDHGB8P, IGDCC3, DDX25, AC064853.3, CTD-2369P2.10, EFCAB12, SYT13, MTCO1P7, GTF2IRD2, RP11-354K4.1, NEK4, ANKRD30B, PTCH2, RPL5P16, AC084121.17, AC098614.2, CTC-459F4.7,
SHF, NPHP1, FOXD3, RUFY4, SGSM2, ACSM1, ISCA1, PLCD4, POMZP3, DAGLB, PRMT7, LINGO1, TSPAN10, XKR7, AQP12A, SLC1A6, POU5F1P2, TTI2, ECEL1P3, OPTC, ST8SIA1, TMEM114, NXPH2, ATG16L2, LCE2C,
H4C13, ZNF804B, CLDN6, OCA2, PRAMEF20, SRMP1, H2BC3, AP000358.5, RP11-782E2.2, IMMP1LP2, RP11-758B24.1, ZNF500, AC013467.1, PIN1P1, TRAPPC13P1, LCE2D, C20orf144, NPAP1P3, SH2D4B, LSR, H3P4, SIT1, OSBPL10, RPL12P46, RP11-63K6.5

Transcription factor: DBX1 (developing brain homeobox 1)
